Organism: Homo sapiens
Source: ChEA3 tissue library, breast
Content: genes co-expressed with the factor in samples of this tissue

Co-expressed genes (300):
ETV6, SMARCA2, LPP, NDRG2, SOX10, TET1, NFIX, KIT, SORBS2, AFDN, SOX9, PLEKHG1, ZNF521, MPDZ, SYNM, BRD10, TULP4, SFT2D2, TCF7L2, KIAA1217, AUTS2, PPP1R12B, GABRP, ITPKB, MLXIP,
MTUS1, CYYR1, ROPN1, OSBPL1A, ITGA9, MAML2, PRRC2C, VANGL2, NHSL1, TRIM2, IRF2BP2, KIAA1671, NTRK2, ZFHX4, KANK1, MFGE8, DTNB, COBL, FOXC1, WNK1, CRYAB, ASH1L, MEX3A, NCOA1, BCL11A,
BOC, MBNL2, KMT2E, TCF7L1, LRP6, KAZN, LRRN1, ARID1B, GPRC5B, FZD1, C1orf198, LPIN1, PROM1, PLA2R1, CLMN, EPHB3, DMD, SERTAD4, TFCP2L1, KDM4C, SOS1, PPP1R9A, DLX5, MRAS, GAB1,
NFAT5, HORMAD1, CREB3L2, GATAD2B, EXPH5, TMED11P, PDZRN3, PADI2, ARHGAP21, SESN3, HIVEP1, ZNF711, CCL28, USP34, ANKRD17, ITGB8, CASP2, NCK2, ZNF462, NFIA, SESTD1, FOXO3, CXCL16, ZBTB20, TM4SF18,
SOX4, CYP7B1, FZD7, NCKAP5, NCOA7, PPP2R3A, WNK2, USP31, HDAC4, WWTR1, FBXO32, CDC42EP1, PER2, MDN1, FXYD6, FMO2, RAPGEF5, CLDN8, CXADR, BHLHE41, PUM1, EN1, IL34, CX3CL1, FZD9,
AGO1, ROPN1B, PHACTR4, UBN2, USF3, SNAPC3, ZFP36L1, IRX1, USP54, AMOT, RFX3, SYNE2, EIF4EBP2, APBA1, RP11-511I11.1, QSER1, ZNF292, BICRAL, RGMA, CREBBP, KLHL24, FAM13A, RP11-427P5.2, LYNX1, CYB5R2,
MTRNR2L8, TRPS1, SFRP1, KALRN, MTRNR2L6, ANKRD6, EFNA5, DDX17, IL12RB2, PIGR, RIC1, RP11-712B9.6, ATP6V1B1, RNF152, GRHL1, VGLL4, CDCA4P1, ZBTB44, KDR, DMRT3, ACTA2, L3MBTL4, FNDC3B, H1-1, LMO4,
HAPLN3, ARHGEF11, CEACAM1, KRT15, NOTCH2NLA, TNRC6B, CCSER2, EHF, ZNF532, UTRN, PNMA8B, ARHGEF6, RBPMS, TTC22, NFIC, AC003989.4, TARBP1, INO80D, DYRK1A, LRRC8B, TTLL4, PRR14L, TMOD2, OXGR1, RERE,
ANKRD36C, BNIP3P27, STAC2, TMEM63A, WASF2, HLF, FNBP1L, ATN1, RP11-157L3.6, LY75, PRIMA1, ANKS1A, ADAMTS5, KRT23, ALKAL1, TAGLN, SKI, CLEC7A, ZBTB7C, ATF7IP, ITPR2, AC007000.10, SMARCC1, ELF3, PTN,
MAGI1, PRKX, NDUFA5P2, TGFBR3, TCF20, SPEN, RAVER2, ZNF460, MYLK, GLYATL2, TBC1D4, SSPN, RCAN2, SACK1F, HOOK3, RASAL2, PALMD, ATF7, PSME4, CACHD1, MPZL1, GFOD1, DENND2B, ROCK2, CHDH,
FOXK1, PDLIM3, EP300, MAP2, SCAF4, RP11-159H10.4, MTMR12, MIA, SLC28A3, ZNF608, ERC1, NIPBL, ENAH, RCAN3, PRELP, TEX15, ZNF514, C1RL, RNF38, MELTF, GK5, SAMD4B, SRRM1, MKLN1, ARHGEF9,
EFS, VIT, ARHGEF37, LATS1, DSC2, EYA2, REPS1, SLC34A2, TCEAL2, BRWD3, BRD1, GUCY1A1, AARD, COL8A2, MMP7, CCNI, DTX4, KMT2A, PRICKLE1, SASH1, MED12, RP11-138C24.2, CSRP1, ENTREP1, FRY

Transcription factor: NFIB (nuclear factor I B)
